Organism: Homo sapiens
Source: Harmonizome
Gene-disease associations sourced from curated repositories, GWAS catalogues, animal models and the scientific literature

## Gamma-Chain Disease
Genes: ASAH2

## Dementia Associated With Alcoholism
Genes: APOE

## Bilateral Nasal Obstruction
Genes: NPY

## Autoimmune Sensorineural Hearing Loss
Genes: COCH

## Hypoparathyroidism-Retardation-Dysmorphism Syndrome
Genes: TBCE

## Polyradiculopathy
Genes: IGFALS, PDCD1, SOD1

## Pituitary Anomalies
Genes: NFKB2

## Hormone Related Neoplasm/Cancer
Genes: CGA

## Bronchopleural Fistula
Genes: ALB

## Foxg1 Syndrome
Genes: ARX, FOXG1, PRKAR2B, SST, STXBP1

## Chronic Lymphoproliferative Disease Nos
Genes: ITGAL, S100A1, S100B

## Constitutional Mismatch Repair Deficiency Syndrome
Genes: CTNNB1, MLH1, MRC1, MSH2, MSH6, PMS2

## Hereditary Benign Telangiectasia (Disorder)
Genes: CMC1

## Iron Overload, Autosomal Dominant
Genes: FTH1, SLC40A1

## Devil Facial Tumor Disease
Genes: EGFR, STAT3

## Intracranial Arteriosclerosis
Genes: APOE, IL1A

## Wells Syndrome
Genes: IL5

## Vasculitis, Central Nervous System
Genes: CSF1R

## Malignant Hyperthermia Susceptibility
Genes: CACNA1S, RYR1

## Inflammatory Disorder Of Breast
Genes: CRLS1, RPS6KA3

## Spondyloocular Syndrome, Autosomal Recessive
Genes: XYLT2

## Chronic Atrial And Intestinal Dysrhythmia
Genes: SGO1

## Distal Colitis
Genes: FOXP3, FUT3, GSTM1, GSTP1, GSTT1, TNF

## Disseminated Viral Infection
Genes: IRF3, IRF7

## Chromosome 2P16.3 Deletion Syndrome
Genes: NRXN1

## Systemic Lupus Erythematosus In Remission
Genes: MBL2

## Hereditary Cardiac Amyloidosis
Genes: APOA1, TTR

## Cervical Spine Instability
Genes: KMT2A

## Post-Surgical Hypoparathyroidism
Genes: PTH, PTRH1

## Metastatic Ocular Melanoma
Genes: BAP1, BRAF


Collection: DisGeNET Gene-Disease Associations
